# cell wall modification

Organism: Escherichia coli K-12
Source: Gene Ontology annotations
Aspect: biological process
Evidence codes: IEA electronic annotation

The series of events leading to chemical and structural alterations of an existing cell wall that can result in loosening, increased extensibility or disassembly.

Genes annotated directly (1):
- ybhC (outer membrane lipoprotein YbhC): involved in, IEA

Identifier: GO:0042545
Parent terms: is a cell wall organization
